Organism: Homo sapiens
Source: Enrichr library Virus-Host PPI P-HIPSTer 2020
Set type: human proteins that interact, or are predicted to interact, with a virus or viral protein
Resource: http://phipster.org/

Genes (90):
- EP300 (EP300 lysine acetyltransferase)
- YWHAB (tyrosine 3-monooxygenase/tryptophan 5-monooxygenase activation protein beta)
- PPP1CC (protein phosphatase 1 catalytic subunit gamma)
- APP (amyloid beta precursor protein)
- UBC (ubiquitin C)
- TP73 (tumor protein p73)
- RBL2 (RB transcriptional corepressor like 2)
- YWHAE (tyrosine 3-monooxygenase/tryptophan 5-monooxygenase activation protein epsilon)
- KAT2B (lysine acetyltransferase 2B)
- YWHAH (tyrosine 3-monooxygenase/tryptophan 5-monooxygenase activation protein eta)
- NME7 (NME/NM23 family member 7)
- UBD (ubiquitin like modifier D)
- NME9 (NME/NM23 family member 9)
- TP53 (tumor protein p53)
- CUL3 (cullin 3)
- CUL1 (cullin 1)
- GSK3B (glycogen synthase kinase 3 beta)
- TAP2 (transporter 2, ATP binding cassette subfamily B member)
- CSNK2A1 (casein kinase 2 alpha 1)
- ATM (ATM serine/threonine kinase)
- ILK (integrin linked kinase)
- NFKB1 (nuclear factor kappa B subunit 1)
- RBM8A (RNA binding motif protein 8A)
- FN1 (fibronectin 1)
- CDK2 (cyclin dependent kinase 2)
- GRB2 (growth factor receptor bound protein 2)
- CD8A (CD8 subunit alpha)
- HSPA5 (heat shock protein family A (Hsp70) member 5)
- ANKRD28 (ankyrin repeat domain 28)
- VARS1 (valyl-tRNA synthetase 1)
- SIRT1 (sirtuin 1)
- TRIM66 (tripartite motif containing 66)
- KAT2A (lysine acetyltransferase 2A)
- CREBBP (CREB binding lysine acetyltransferase)
- YWHAZ (tyrosine 3-monooxygenase/tryptophan 5-monooxygenase activation protein zeta)
- RBL1 (RB transcriptional corepressor like 1)
- MSN (moesin)
- SNRPA1 (small nuclear ribonucleoprotein polypeptide A')
- NPM1 (nucleophosmin 1)
- BPTF (bromodomain PHD finger transcription factor)
- SUMO2 (small ubiquitin like modifier 2)
- SRC (SRC proto-oncogene, non-receptor tyrosine kinase)
- HSPA8 (heat shock protein family A (Hsp70) member 8)
- DAPK1 (death associated protein kinase 1)
- YWHAQ (tyrosine 3-monooxygenase/tryptophan 5-monooxygenase activation protein theta)
- TARS1 (threonyl-tRNA synthetase 1)
- CCND1 (cyclin D1)
- NCBP1 (nuclear cap binding protein subunit 1)
- POU2F1 (POU class 2 homeobox 1)
- TP63 (tumor protein p63)
- RPS20 (ribosomal protein S20)
- BRCA1 (BRCA1 DNA repair associated)
- PPP2CA (protein phosphatase 2 catalytic subunit alpha)
- HSPA4 (heat shock protein family A (Hsp70) member 4)
- EGFR (epidermal growth factor receptor)
- CTNNB1 (catenin beta 1)
- PAK1 (p21 (RAC1) activated kinase 1)
- MDM2 (MDM2 proto-oncogene)
- TK1 (thymidine kinase 1)
- RBM25 (RNA binding motif protein 25)
- SQSTM1 (sequestosome 1)
- NDUFA9 (NADH:ubiquinone oxidoreductase subunit A9)
- SFN (stratifin)
- RB1 (RB transcriptional corepressor 1)
- NME1 (NME/NM23 nucleoside diphosphate kinase 1)
- ELAVL1 (ELAV like RNA binding protein 1)
- TTN (titin)
- PPP2R1B (protein phosphatase 2 scaffold subunit Abeta)
- NME2 (NME/NM23 nucleoside diphosphate kinase 2)
- STAT3 (signal transducer and activator of transcription 3)
- CUL4A (cullin 4A)
- BRD2 (bromodomain containing 2)
- HNRNPA0 (heterogeneous nuclear ribonucleoprotein A0)
- TRIB3 (tribbles pseudokinase 3)
- LILRB1 (leukocyte immunoglobulin like receptor B1)
- PFAS (phosphoribosylformylglycinamidine synthase)
- VCAM1 (vascular cell adhesion molecule 1)
- RUVBL1 (RuvB like AAA ATPase 1)
- PPP2R1A (protein phosphatase 2 scaffold subunit Aalpha)
- STAT1 (signal transducer and activator of transcription 1)
- YWHAG (tyrosine 3-monooxygenase/tryptophan 5-monooxygenase activation protein gamma)
- XRCC1 (X-ray repair cross complementing 1)
- BAG3 (BAG cochaperone 3)
- HNRNPA3 (heterogeneous nuclear ribonucleoprotein A3)
- SYNCRIP (synaptotagmin binding cytoplasmic RNA interacting protein)
- B2M (beta-2-microglobulin)
- TRIM28 (tripartite motif containing 28)
- ESR1 (estrogen receptor 1)
- VCP (valosin containing protein)
- PPP1CA (protein phosphatase 1 catalytic subunit alpha)

Gene set: Trichodysplasia spinulosa-associated polyomavirus large T antigen (gene: T)
